Relations of Homo sapiens MARCHF5 in curated interaction databases, through Pathway Commons

MARCHF5 interacts with ABCD3 (BioGRID) [PMID 32877691, 34747980]; ACBD5 (BioGRID) [PMID 32877691]; AKAP1 (BioGRID) [PMID 32877691, 34079125, 34964862]; AKTIP (IntAct/BioGRID) [PMID 19549727]; ALDH3A2 (BioGRID) [PMID 32877691]; ANKLE2 (BioGRID) [PMID 32877691]; ANKS6 (IntAct/BioGRID) [PMID 32296183]; APC (BioGRID) [PMID 34964862]; AQP6 (IntAct/BioGRID) [PMID 32296183]; ASXL1 (BioGRID) [PMID 34964862]; ATAD3A (BioGRID) [PMID 32877691]; ATG2A (IntAct) [PMID 31412244]; ATP1A1 (BioGRID) [PMID 34747980]; ATP2A2 (BioGRID) [PMID 32877691]; ATXN3 (BioGRID) [PMID 29111377]; BCL2L13 (BioGRID) [PMID 32877691]; BIK (IntAct/BioGRID) [PMID 32296183]; BLVRA (BioGRID) [PMID 32877691]; BNIP1 (IntAct/BioGRID) [PMID 32296183]; C4orf50 (BioGRID) [PMID 34747980]; C9orf72 (BioGRID) [PMID 32877691]; CACFD1 (BioGRID) [PMID 33961781]; CANX (BioGRID) [PMID 34747980]; CAPN1 (BioGRID) [PMID 34747980]; CCDC47 (BioGRID) [PMID 32877691].
MARCHF5 interacts with CCNB1 (BioGRID) [PMID 23253261]; CEPT1 (BioGRID) [PMID 32877691]; CGRRF1 (IntAct/BioGRID) [PMID 32296183]; CISD2 (BioGRID) [PMID 32877691]; CKAP4 (BioGRID) [PMID 32877691]; CLCC1 (BioGRID) [PMID 32877691]; CREB3 (IntAct/BioGRID) [PMID 21516116, 31515488]; CYB5B (BioGRID) [PMID 32877691]; CYB5R1 (BioGRID) [PMID 34747980]; DDRGK1 (BioGRID) [PMID 32877691]; DDX4 (BioGRID) [PMID 32877691]; DENR (IntAct) [PMID 16874301, 16936636]; DNAJA1 (BioGRID) [PMID 34747980]; DNAJB9 (BioGRID) [PMID 34964862]; DNAJC11 (BioGRID) [PMID 32877691]; DNAJC7 (BioGRID) [PMID 34747980]; DNM1L (BioGRID) [PMID 16874301, 16936636, 32877691, 34870686]; ECPAS (BioGRID) [PMID 20682791]; ELMOD2 (BioGRID) [PMID 34747980]; EMC2 (BioGRID) [PMID 32877691]; ERGIC3 (IntAct/BioGRID) [PMID 32296183]; ERN1 (BioGRID) [PMID 31368599]; EXD2 (BioGRID) [PMID 32877691]; FAF2 (BioGRID) [PMID 32877691, 34964862]; FATE1 (IntAct/BioGRID) [PMID 25416956, 31515488].
MARCHF5 interacts with FBXO11 (BioGRID) [PMID 34964862]; FBXO45 (BioGRID) [PMID 34964862]; FIS1 (IntAct/BioGRID/HPRD) [PMID 16874301]; FKBP8 (BioGRID) [PMID 32877691]; FLOT1 (BioGRID) [PMID 32877691]; FLOT2 (BioGRID) [PMID 32877691]; FUNDC1 (BioGRID) [PMID 28104734]; GK (BioGRID) [PMID 32877691]; GNPDA2 (BioGRID) [PMID 33961781]; GOLGA3 (BioGRID) [PMID 32877691]; GOLGB1 (BioGRID) [PMID 32877691]; GPX8 (IntAct/BioGRID) [PMID 32296183]; GRAMD2B (IntAct/BioGRID) [PMID 26186194, 28514442, 33961781]; HERC5 (BioGRID) [PMID 35671810]; HK1 (BioGRID) [PMID 32877691]; HS2ST1 (BioGRID) [PMID 33961781]; HSD17B13 (IntAct/BioGRID) [PMID 32296183]; HSP90AA1 (BioGRID) [PMID 34747980]; HSP90AB1 (BioGRID) [PMID 34747980]; HSPA8 (BioGRID) [PMID 32687490, 34747980]; IMMT (BioGRID) [PMID 32877691]; ITPR3 (BioGRID) [PMID 34964862]; KDM1A (BioGRID) [PMID 34964862]; KRT5 (BioGRID) [PMID 32877691]; LAMP3 (IntAct/BioGRID) [PMID 28514442, 33961781].
MARCHF5 interacts with LARP4 (BioGRID) [PMID 32877691]; LMNB1 (BioGRID) [PMID 32877691]; MANBAL (IntAct/BioGRID) [PMID 32296183]; MAP1B (BioGRID) [PMID 22308378]; MARCHF1 (BioGRID) [PMID 32877691]; MARCHF2 (BioGRID) [PMID 32877691]; MAVS (BioGRID) [PMID 21625535, 32877691, 34964862]; MBLAC2 (BioGRID) [PMID 34747980]; MEA1 (BioGRID) [PMID 34964862]; MED27 (BioGRID) [PMID 34964862]; MFF (BioGRID) [PMID 32877691, 34964862]; MFN1 (BioGRID) [PMID 20103533, 23253261, 24722297, 34964862]; MFN2 (IntAct/BioGRID/HPRD) [PMID 16936636, 23727017, 26186194, 26210454, 28514442, 32877691 and 2 more]; MIA3 (IntAct/BioGRID) [PMID 26186194, 28514442, 33961781]; MIEF1 (BioGRID) [PMID 32877691]; MIGA1 (BioGRID) [PMID 32877691, 34964862]; MTA2 (BioGRID) [PMID 34747980]; MTFR1 (BioGRID) [PMID 32877691, 34964862]; MTFR2 (BioGRID) [PMID 32877691]; MYC (BioGRID) [PMID 35013218]; MYO19 (BioGRID) [PMID 32877691]; NBR1 (BioGRID) [PMID 32877691]; NEFL (BioGRID) [PMID 32877691]; NIPSNAP1 (BioGRID) [PMID 32877691]; NIPSNAP2 (BioGRID) [PMID 32877691].
MARCHF5 interacts with NKD2 (BioGRID) [PMID 34964862]; NME1 (BioGRID) [PMID 32877691]; NSDHL (BioGRID) [PMID 32877691]; OCIAD1 (BioGRID) [PMID 32877691, 34747980]; ODF4 (IntAct/BioGRID) [PMID 32296183]; OPA1 (BioGRID) [PMID 34964862]; OPTN (BioGRID) [PMID 31723608]; OR12D3 (BioGRID) [PMID 33961781]; OTUD4 (BioGRID) [PMID 34964862]; PCNP (BioGRID) [PMID 34964862]; PEX1 (BioGRID) [PMID 32877691]; PEX10 (BioGRID) [PMID 34747980]; PEX11B (BioGRID) [PMID 32877691]; PEX14 (BioGRID) [PMID 32877691]; PEX19 (BioGRID) [PMID 32877691, 34747980]; PEX3 (BioGRID) [PMID 34079125, 34747980]; PEX5 (BioGRID) [PMID 32877691]; PEX6 (BioGRID) [PMID 32877691]; PGRMC2 (BioGRID) [PMID 32877691]; PKMYT1 (BioGRID) [PMID 32877691]; PLEKHA4 (BioGRID) [PMID 31091453]; POLG (BioGRID) [PMID 33657094]; POLG2 (BioGRID) [PMID 36136752]; PPP2CB (BioGRID) [PMID 34964862]; PRKAR2A (BioGRID) [PMID 32877691].
MARCHF5 interacts with PRKN (BioGRID) [PMID 23503661]; PSMC1 (BioGRID) [PMID 34964862]; PSMD1 (BioGRID) [PMID 34964862]; PSMD3 (BioGRID) [PMID 34964862]; PTCH1 (BioGRID) [PMID 33961781]; PTPN1 (BioGRID) [PMID 32877691, 34747980]; PTPN5 (IntAct/BioGRID) [PMID 32296183]; PXMP2 (BioGRID) [PMID 34079125]; RAB11A (BioGRID) [PMID 34747980]; RHOT2 (BioGRID) [PMID 32877691, 34964862]; RIGI (BioGRID) [PMID 31881323]; RMDN3 (BioGRID) [PMID 32877691, 34964862]; RNF168 (BioGRID) [PMID 34964862]; RNF4 (BioGRID) [PMID 29180619]; RTN4IP1 (IntAct/BioGRID) [PMID 32296183]; SAR1A (IntAct/BioGRID) [PMID 32296183]; SCD (IntAct/BioGRID) [PMID 32296183]; SGPL1 (IntAct/BioGRID) [PMID 32296183]; SKP1 (BioGRID) [PMID 34964862]; SLC25A26 (BioGRID) [PMID 26813789]; SLC25A38 (BioGRID) [PMID 26813789]; SLC25A46 (BioGRID) [PMID 28057766, 34964862]; SLC30A9 (BioGRID) [PMID 32877691]; SMCR8 (BioGRID) [PMID 32877691]; SMPD4 (BioGRID) [PMID 32877691].
MARCHF5 interacts with SNAP47 (BioGRID) [PMID 32877691]; SOD1 (BioGRID) [PMID 19741096]; SQSTM1 (BioGRID) [PMID 32877691]; SRSF5 (BioGRID) [PMID 34747980]; STBD1 (BioGRID) [PMID 32877691]; STIM1 (BioGRID) [PMID 32877691]; STMN4 (IntAct/BioGRID) [PMID 32296183]; SUN1 (BioGRID) [PMID 32877691]; SYNE1 (BioGRID) [PMID 32877691]; SYNE2 (BioGRID) [PMID 32877691]; TACC1 (BioGRID) [PMID 32877691]; TANK (BioGRID) [PMID 21625535]; TBCA (BioGRID) [PMID 34747980]; TDRKH (BioGRID) [PMID 32877691, 34964862]; TIMMDC1 (IntAct/BioGRID) [PMID 32296183]; TMEM139 (IntAct/BioGRID) [PMID 32296183]; TMEM14B (IntAct/BioGRID) [PMID 32296183]; TMEM209 (BioGRID) [PMID 32877691]; TMX1 (BioGRID) [PMID 34747980]; TOMM20 (BioGRID) [PMID 32142684]; TOMM40 (BioGRID) [PMID 32142684]; TOMM70 (BioGRID) [PMID 32142684, 34964862]; TRA2B (BioGRID) [PMID 34747980]; TRABD (BioGRID) [PMID 32877691]; TRAF6 (BioGRID) [PMID 21625535].
MARCHF5 interacts with UBA1 (BioGRID) [PMID 34964862]; UBC (IntAct) [PMID 16874301]; UBE2D1 (BioGRID) [PMID 19741096, 33657094, 36136752]; UBE2D2 (BioGRID) [PMID 19741096, 22308378, 23727017, 29643511, 31368599, 31819032 and 1 more]; UBE2D3 (BioGRID) [PMID 19741096]; UBE2E1 (BioGRID) [PMID 16936636]; UBE2E3 (BioGRID) [PMID 16936636]; UBE2I (IntAct/BioGRID) [PMID 19549727]; UBE2N (IntAct/BioGRID) [PMID 19549727]; UBE2T (IntAct/BioGRID) [PMID 19549727]; UBE2W (IntAct/BioGRID) [PMID 19549727, 25416956, 31515488, 32296183]; UBR5 (BioGRID) [PMID 34964862]; UBXN4 (BioGRID) [PMID 32877691]; UNK (BioGRID) [PMID 25737280]; USP30 (BioGRID) [PMID 32877691, 34964862]; USP43 (BioGRID) [PMID 34964862]; USP7 (BioGRID) [PMID 34964862]; UTRN (HPRD) [PMID 16936636]; VAPA (BioGRID) [PMID 32877691]; VAPB (BioGRID) [PMID 32877691, 34964862]; VCP (BioGRID) [PMID 34964862]; VDAC2 (BioGRID) [PMID 34964862]; VPS13D (BioGRID) [PMID 32877691]; VRK2 (BioGRID) [PMID 32877691]; WDR41 (BioGRID) [PMID 32877691].
MARCHF5 interacts with WWOX (BioGRID) [PMID 32877691]; YIF1A (IntAct/BioGRID) [PMID 32296183]; YKT6 (BioGRID) [PMID 32877691].